Phosphatidylethanolamine
Homo sapiens, Harmonizome dataset MW Enzyme Metabolite Associations

Link: https://www.kegg.jp/entry/C00350
Set type: metabolite
Association: protein-metabolite associations from low-throughput or high-throughput metabolomics studies
Measurement: association by data aggregation

Genes (34):
CEPT1, JMJD7-PLA2G4B, LPCAT3, MBOAT1, MBOAT2, MUC1, PGF, PIGG, PIGN, PIGO, PLA2G10, PLA2G1B, PLA2G2A, PLA2G2D, PLA2G2E, PLA2G2F, PLA2G3, PLA2G4A, PLA2G4B, PLA2G4C, PLA2G4D, PLA2G4E, PLA2G4F, PLA2G5, PLA2G6,
PLAAT3, PLB1, PLD1, PLD2, PLD3, PLD4, PTDSS2, SELENOI, SFI1
